Organism: Homo sapiens
Source: Harmonizome dataset GeneRIF Biological Term Annotations
Set type: biological term
Association: gene-biological term associations from literature-supported statements describing functions of genes
Measurement: association by literature curation

Genes (94):
- ABCA1 (ATP binding cassette subfamily A member 1)
- ADAM17 (ADAM metallopeptidase domain 17)
- AGO2 (argonaute RISC catalytic component 2)
- AKT1 (AKT serine/threonine kinase 1)
- AP1M1 (adaptor related protein complex 1 subunit mu 1)
- AP2A1 (adaptor related protein complex 2 subunit alpha 1)
- AP2A2 (adaptor related protein complex 2 subunit alpha 2)
- AP2M1 (adaptor related protein complex 2 subunit mu 1)
- APOA1 (apolipoprotein A1)
- ARF6 (ARF GTPase 6)
- ATP6V1H (ATPase H+ transporting V1 subunit H)
- BAG1 (BAG cochaperone 1)
- BAG2 (BAG cochaperone 2)
- BAG3 (BAG cochaperone 3)
- BCL2L1 (BCL2 like 1)
- BST2 (bone marrow stromal cell antigen 2)
- BTK (Bruton tyrosine kinase)
- CANX (calnexin)
- CAV1 (caveolin 1)
- CCL24 (C-C motif chemokine ligand 24)
- CCL5 (C-C motif chemokine ligand 5)
- CCR5 (C-C motif chemokine receptor 5)
- CD1D (CD1d molecule)
- CD28 (CD28 molecule)
- CD4 (CD4 molecule)
- CD40LG (CD40 ligand)
- CD80 (CD80 molecule)
- CD86 (CD86 molecule)
- CD8A (CD8 subunit alpha)
- CFL1 (cofilin 1)
- CSF1R (colony stimulating factor 1 receptor)
- CXCR4 (C-X-C motif chemokine receptor 4)
- CYBA (cytochrome b-245 alpha chain)
- DNAJA2 (DnaJ heat shock protein family (Hsp40) member A2)
- DNM2 (dynamin 2)
- DOCK2 (dedicator of cytokinesis 2)
- EED (embryonic ectoderm development)
- EHD4 (EH domain containing 4)
- ELMO1 (engulfment and cell motility 1)
- EZR (ezrin)
- GNAI1 (G protein subunit alpha i1)
- GNAI2 (G protein subunit alpha i2)
- HCK (HCK proto-oncogene, Src family tyrosine kinase)
- HFE (homeostatic iron regulator)
- HLA-A (major histocompatibility complex, class I, A)
- HLA-C (major histocompatibility complex, class I, C)
- HNRNPK (heterogeneous nuclear ribonucleoprotein K)
- HSPA1A (heat shock protein family A (Hsp70) member 1A)
- HSPA8 (heat shock protein family A (Hsp70) member 8)
- HSPA9 (heat shock protein family A (Hsp70) member 9)
- HSPH1 (heat shock protein family H (Hsp110) member 1)
- ICAM1 (intercellular adhesion molecule 1)
- IFITM1 (interferon induced transmembrane protein 1)
- IFITM2 (interferon induced transmembrane protein 2)
- IFITM3 (interferon induced transmembrane protein 3)
- IL18 (interleukin 18)
- JUN (Jun proto-oncogene, AP-1 transcription factor subunit)
- KHDRBS1 (KH RNA binding domain containing, signal transduction associated 1)
- LAT (linker for activation of T cells)
- LCK (LCK proto-oncogene, Src family tyrosine kinase)
- LCP2 (lymphocyte cytosolic protein 2)
- LYN (LYN proto-oncogene, Src family tyrosine kinase)
- MAP2K1 (mitogen-activated protein kinase kinase 1)
- MAP3K5 (mitogen-activated protein kinase kinase kinase 5)
- MAP3K7 (mitogen-activated protein kinase kinase kinase 7)
- MIR1258 (microRNA 1258)
- MIR29A (microRNA 29a)
- NCAM1 (neural cell adhesion molecule 1)
- NCF1 (neutrophil cytosolic factor 1)
- NMT1 (N-myristoyltransferase 1)
- NMT2 (N-myristoyltransferase 2)
- PACS1 (phosphofurin acidic cluster sorting protein 1)
- PACS2 (phosphofurin acidic cluster sorting protein 2)
- PAK2 (p21 (RAC1) activated kinase 2)
- PDCD6IP (programmed cell death 6 interacting protein)
- PRKCD (protein kinase C delta)
- PRKCQ (protein kinase C theta)
- PVR (PVR cell adhesion molecule)
- RAC1 (Rac family small GTPase 1)
- RPS10 (ribosomal protein S10)
- S100B (S100 calcium binding protein B)
- SRC (SRC proto-oncogene, non-receptor tyrosine kinase)
- SRSF1 (serine and arginine rich splicing factor 1)
- SRSF5 (serine and arginine rich splicing factor 5)
- STAT3 (signal transducer and activator of transcription 3)
- TEC (tec protein tyrosine kinase)
- TFAP2A (transcription factor AP-2 alpha)
- TLR2 (toll like receptor 2)
- TLR4 (toll like receptor 4)
- TNF (tumor necrosis factor)
- TRAF2 (TNF receptor associated factor 2)
- VAV1 (vav guanine nucleotide exchange factor 1)
- WASL (WASP like actin nucleation promoting factor)
- ZBTB7B (zinc finger and BTB domain containing 7B)

Gene list: nef
